Organism: Caenorhabditis elegans
Source: WormCat

Genes (69):
- psf-3 (DNA replication complex GINS protein PSF3)
- dna-2 (DNA replication ATP-dependent helicase/nuclease DNA2)
- R03H10.7 (Replication protein A OB domain-containing protein)
- Y37E11B.1 (C2H2-type domain-containing protein)
- orc-2 (Origin recognition complex subunit 2)
- lig-1 (DNA ligase 1)
- rfc-3 (Replication factor C subunit 3)
- lrr-1 (PIF1/LRR1 pleckstrin homology domain-containing protein)
- top-2 (DNA topoisomerase 2 top-2)
- mtss-1 (Single-stranded DNA-binding protein, mitochondrial)
- psf-2 (putative DNA replication complex GINS protein PSF2)
- mcm-2 (DNA replication licensing factor MCM2)
- pold-2 (putative DNA polymerase delta small subunit)
- cdc-6 (Cell division control protein)
- pola-1 (DNA polymerase)
- rfc-1 (Replication factor C subunit 1)
- cdt-1 (CDT1 Geminin-binding domain-containing protein)
- rfc-2 (Replication factor C subunit 2)
- R05D3.12 (DNA topoisomerase 2;Putative DNA topoisomerase 2, mitochondrial)
- rev-3 (DNA polymerase)
- pole-3 (DNA polymerase epsilon subunit 3)
- mcm-3 (DNA replication licensing factor MCM3)
- rpa-1 (putative replication factor A 73 kDa subunit)
- psf-1 (putative DNA replication complex GINS protein PSF1)
- rfc-4 (Replication factor C subunit 4)
- clk-2 (Telomere length regulation protein clk-2)
- pri-2 (DNA primase large subunit)
- R04F11.3 (DNA polymerase delta subunit 3)
- rif-1.1 (CID domain-containing protein)
- pole-1 (DNA polymerase epsilon catalytic subunit)
- orc-1 (Origin recognition complex subunit 1)
- scc-1 (Sister chromatid cohesion protein 1)
- div-1 (DNA polymerase alpha subunit B)
- tag-307 (ApaG domain-containing protein)
- dscc-1 (Sister chromatid cohesion protein DCC1)
- pold-1 (DNA polymerase delta catalytic subunit)
- cin-4 (DNA topoisomerase-like protein cin-4)
- top-3B (DNA topoisomerase)
- tads-1 (Replication termination factor 2)
- rif-1.2 (BRCT domain-containing protein)
- mcm-7 (DNA replication licensing factor MCM7)
- polk-1 (DNA polymerase kappa)
- pcn-1 (Proliferating cell nuclear antigen)
- Y73B6BL.14 (DNA ligase ATP-dependent N-terminal domain-containing protein)
- pri-1 (DNA primase small subunit)
- mcm-3AP (PCI domain-containing protein)
- top-1 (DNA topoisomerase 1)
- R03H10.6 (Replication protein A OB domain-containing protein)
- C25F9.2 (DNA-directed DNA polymerase)
- rpa-4 (RPA_C domain-containing protein;Replication protein A C-terminal domain-containing protein)
- tres-1 (Treslin STD domain-containing protein)
- mcm-10 (Protein MCM10 homolog)
- lst-5 (C2H2-type domain-containing protein)
- K07C5.3 (PARP-type domain-containing protein)
- pole-4 (Transcription factor CBF/NF-Y/archaeal histone domain-containing protein)
- dog-1 (Helicase ATP-binding domain-containing protein)
- mcm-5 (DNA replication licensing factor mcm-5)
- C37H5.5 (Nucleolar complex protein 3 homolog)
- fubl-4 (K Homology domain-containing protein)
- orc-5 (Origin recognition complex subunit 5 C-terminal domain-containing protein)
- pole-2 (putative DNA polymerase epsilon subunit 2)
- mcm-6 (DNA replication licensing factor mcm-6)
- mcm-4 (DNA replication licensing factor mcm-4)
- top-3A (DNA topoisomerase 3)
- T24C4.5 (DNA primase)
- rpa-2 (Replication protein A C-terminal domain-containing protein)
- lig-4 (DNA ligase IV)
- F44B9.8 (putative replication factor C subunit 5)
- orc-4 (ORC (Origin Recognition Complex) subunit)

Category: DNA: replication
